Gene set: retrobulbar optic neuritis
Species: Homo sapiens
Database: Harmonizome dataset HPO Gene-Disease Associations
Description: Optic neuritis that occurs in the section of the optic nerve located behind the eyeball. (Human Phenotype Ontology, HP_0100654)
Link: http://compbio.charite.de/hpoweb/showterm?id=HP:0100654
Set type: phenotype
Association: gene-phenotype associations by mapping disease genes to disease phenotypes
Measurement: association by data aggregation

Genes (9):
- C4A (complement C4A (Chido/Rodgers blood group))
- HLA-B (major histocompatibility complex, class I, B)
- IL10 (interleukin 10)
- IL12RB2 (interleukin 12 receptor subunit beta 2)
- IL23R (interleukin 23 receptor)
- MEFV (MEFV innate immunity regulator, pyrin)
- NOD2 (nucleotide binding oligomerization domain containing 2)
- STAT4 (signal transducer and activator of transcription 4)
- TLR4 (toll like receptor 4)
